ferric-chelate reductase activity
Candida parapsilosis CDC317, Gene Ontology annotations

Catalysis of the reaction: 2 Fe3+-chelate + electron donor = 2 Fe2+-chelate + electron acceptor.

Identifier: GO:0000293
Synonyms: ferric chelate reductase activity; iron chelate reductase activity
Parent terms: is a ferric iron reductase activity
Aspect: molecular function
Evidence codes: IEA electronic annotation

Genes annotated directly (2):
- FRP1 (Frp1p): enables, IEA
- FRP2 (Frp2p): enables, IEA
